positive regulation of intracellular cholesterol transport
Homo sapiens, miEAA, miRPathDB GO Biological process mature

microRNAs (1):
- hsa-miR-133a-3p
